Set: Holoprosencephaly
Species: Homo sapiens
Database: Harmonizome dataset CTD Gene-Disease Associations
Description: A congenital nervous system abnormality characterized by failed or incomplete separation of the forebrain early in gestation; it is accompanied by a spectrum of characteristic craniofacial anomalies. (Human Disease Ontology, DOID_4621)
Link: http://ctdbase.org/detail.go?type=disease&acc=MESH:D016142
Set type: disease
Association: gene-disease associations by manual literature curation
Measurement: association by literature curation

Genes (9):
CRIPTO, TWSG1, NODAL, HPE1, HPE6, SHH, SIX3, GAS1, TGIF1
